UBE2L3
Homo sapiens, miEAA, miRTarBase mature

microRNAs (4):
- hsa-miR-423-5p
- hsa-miR-93-5p
- hsa-miR-122-5p
- hsa-miR-125a-5p
